# GO0070307 lens fiber cell development

Organism: Mus musculus
Source: miEAA, miRWalk GO mature

microRNAs (2):
- mmu-miR-223-3p
- mmu-miR-758-3p
